Organism: Homo sapiens
Source: Harmonizome dataset HMDB Metabolites of Enzymes
Set type: metabolite
Association: protein-metabolite associations by manual literature curation
Measurement: association by literature curation

Genes (34):
- APOA1 (apolipoprotein A1)
- APOA4 (apolipoprotein A4)
- APOA5 (apolipoprotein A5)
- APOB (apolipoprotein B)
- APOC3 (apolipoprotein C3)
- APOE (apolipoprotein E)
- CD36 (CD36 molecule (CD36 blood group))
- CEL (carboxyl ester lipase)
- CES1 (carboxylesterase 1)
- CETP (cholesteryl ester transfer protein)
- CPT1A (carnitine palmitoyltransferase 1A)
- CPT1B (carnitine palmitoyltransferase 1B)
- CPT2 (carnitine palmitoyltransferase 2)
- DGAT1 (diacylglycerol O-acyltransferase 1)
- DGAT2 (diacylglycerol O-acyltransferase 2)
- LIPA (lipase A, lysosomal acid type)
- LIPC (lipase C, hepatic type)
- LIPE (lipase E, hormone sensitive type)
- LIPF (lipase F, gastric type)
- LIPG (lipase G, endothelial type)
- LPL (lipoprotein lipase)
- MGLL (monoglyceride lipase)
- MOGAT1 (monoacylglycerol O-acyltransferase 1)
- MOGAT2 (monoacylglycerol O-acyltransferase 2)
- MOGAT3 (monoacylglycerol O-acyltransferase 3)
- MTTP (microsomal triglyceride transfer protein)
- P4HB (prolyl 4-hydroxylase subunit beta)
- PLB1 (phospholipase B1)
- PNLIP (pancreatic lipase)
- PNLIPRP1 (pancreatic lipase related protein 1)
- PNLIPRP2 (pancreatic lipase related protein 2 (gene/pseudogene))
- PNPLA3 (patatin like domain 3, 1-acylglycerol-3-phosphate O-acyltransferase)
- PNPLA4 (patatin like domain 4, phospholipase and triacylglycerol lipase)
- SLC27A1 (solute carrier family 27 member 1)

Gene list: TG(14:1(9Z)/18:4(6Z,9Z,12Z,15Z)/22:5(7Z,10Z,13Z,16Z,19Z))
Link: http://www.hmdb.ca/metabolites/HMDB48296
